Organism: Homo sapiens
Source: HGNC gene groups

Members (2):
- PPP2R1A
- PPP2R1B

Gene group: Protein phosphatase 2 scaffold subunits (PPP2R1)
Identifier: HGNC group 1266
